Set: GOBP_MICROTUBULE_SEVERING
Species: Homo sapiens
Database: MSigDB 2026.2.Hs, GO biological process
Description: microtubule severing
Exact source: GO:0051013

Members (11):
KATNB1, KATNAL1, KATNAL2, FIGNL2, FIGN, LZTS2, SPAST, DRC11, KATNA1, DRC11L, FIGNL1
